microRNA set: Als2cl
Species: Mus musculus
Database: miEAA, miRTarBase mature

microRNAs (13):
mmu-miR-154-5p, mmu-miR-1894-5p, mmu-miR-3071-5p, mmu-miR-3097-3p, mmu-miR-329-3p, mmu-miR-3473c, mmu-miR-362-3p, mmu-miR-3962, mmu-miR-5118, mmu-miR-5119, mmu-miR-698-3p, mmu-miR-717, mmu-miR-872-5p
